# Glycogen storage disease due to liver and muscle phosphorylase kinase deficiency

Organism: Homo sapiens
Source: Orphanet rare diseases and associated genes

A benign inborn error of glycogen metabolism. It is the mildest form of GSD due to PhK deficiency.

Associated genes (1):
- PHKB (phosphorylase kinase regulatory subunit beta): disease-causing germline mutation(s)

Identifier: ORPHA:79240
Parent terms: is a Glycogen storage disease due to phosphorylase kinase deficiency; is a Muscular glycogenosis; is a Rare metabolic liver disease
